7b,12a-Dihydroxycholanoic acid
Homo sapiens, Harmonizome dataset HMDB Metabolites of Enzymes

Link: http://www.hmdb.ca/metabolites/HMDB02451
Set type: metabolite
Association: protein-metabolite associations by manual literature curation
Measurement: association by literature curation

Genes (9):
- SLC10A2 (solute carrier family 10 member 2)
- SLC10A1 (solute carrier family 10 member 1)
- SLCO1B3 (solute carrier organic anion transporter family member 1B3)
- FABP6 (fatty acid binding protein 6)
- SLCO1B1 (solute carrier organic anion transporter family member 1B1)
- ABCB11 (ATP binding cassette subfamily B member 11)
- SLCO1A2 (solute carrier organic anion transporter family member 1A2)
- ABCC3 (ATP binding cassette subfamily C member 3)
- SLCO4A1 (solute carrier organic anion transporter family member 4A1)
